microRNA set: positive regulation of metallopeptidase activity (GO:1905050)
Species: Mus musculus
Database: miEAA, GO Annotations mature

microRNAs (1):
mmu-miR-17-5p
